Gene set: POLA2
Species: Homo sapiens
Database: Harmonizome dataset Pathway Commons Protein-Protein Interactions
Description: polymerase (DNA directed), alpha 2, accessory subunit.  (NCBI Entrez Gene Database, 23649)
Link: http://www.ncbi.nlm.nih.gov/gene/23649
Set type: interacting protein
Association: protein-protein associations from low-throughput or high-throughput protein-protein interaction data
Measurement: association by data aggregation

Genes (110):
AGGF1, AKTIP, APP, ARMC8, ASCC2, ATE1, ATP5F1C, CDC45, CDC6, CDC7, CDK2, CHM, CIAO1, COPS6, COPS8, CPE, CRELD1, CS, DBF4, DCP2, DDX19B, DDX24, DHX34, EIF6, EPB41L1,
EZH2, FAF1, FAM219A, FEN1, FGFR3, FRZB, HDAC6, HELB, HEXIM1, HSP90B1, IGFBP3, ITGB3BP, KCNE3, KLF6, LRPAP1, MAGED4, MAP1B, MCM10, MCM2, MCM3, MCM4, MCM5, MCM6, MCM7, MCM8,
MIOS, MMS19, MPST, MYCBP2, NR4A1, NUP188, NUP214, NUP42, NUP62, NUP88, NUP93, NUP98, ORC1, ORC2, ORC3, ORC4, ORC5, ORC6, PABIR2, PARP1, POLA1, POLR3A, POLR3B, POLR3E, POLR3H,
POP7, PRIM1, PRIM2, PRKD2, PRKD3, PRPF38A, RAE1, RBM23, RBM8A, REPIN1, RPA1, RPA2, RPA3, RPA4, SART1, SEH1L, SETDB1, SF3A1, SF3A2, SF3A3, SMU1, SNU13, STK40, TAF1, TJP1,
TJP2, UBC, UBE2O, UFD1, ULK2, WDR24, WDR26, WDR59, WDR75, XPNPEP1
